Organism: Mus musculus
Source: Enrichr library MGI Mammalian Phenotype 2017
Set type: genes associated with a phenotype

Genes (38):
Hba Gmnn Sall4 Fbxo5 Pikfyve Cnot3 Serpinb5 Smarcc1 Ube2i Hnf1b Ahctf1 Pdcd2 Mybl2 Dmbt1 Aurkb Ndufa13 Chd8 Cdc25a Tgs1 Aurka Uba3 Zpr1 Ect2 Klf5 Mcm10
Nusap1 Arpc3 Itgb1 Cops3 H2az1 Lonp1 Atp6v0c Zfp830 Dad1 Ctnnb1 Nanog Taf10 Cops2

Gene set: MP:0002718 abnormal inner cell mass morphology
